Metabolism: B12
Caenorhabditis elegans, WormCat

Genes (5):
mmcm-1, mmab-1, cblc-1, mlcd-1, mmad-1
